Disease: autosomal dominant Opitz G/BBB syndrome
Species: Homo sapiens
Database: GenCC gene-disease validity submissions
Identifier: MONDO:0007779

Genes (1):
- SPECC1L (sperm antigen with calponin homology and coiled-coil domains 1 like): moderate (autosomal dominant, Ambry Genetics); strong (autosomal dominant, Labcorp Genetics (formerly Invitae)) PMID:21703590 PMID:25412741
